Organism: Homo sapiens
Source: miEAA, miRWalk Pathways mature

microRNAs (41):
hsa-miR-103a-3p, hsa-miR-148a-3p, hsa-miR-148b-3p, hsa-miR-744-5p, hsa-miR-331-3p, hsa-miR-98-5p, hsa-miR-92b-3p, hsa-miR-19b-3p, hsa-miR-365a-3p, hsa-let-7e-5p, hsa-miR-130b-3p, hsa-miR-423-5p, hsa-miR-7-5p, hsa-miR-17-5p, hsa-miR-29c-3p, hsa-miR-101-3p, hsa-miR-598-3p, hsa-miR-335-5p, hsa-miR-100-5p, hsa-miR-186-5p, hsa-miR-589-3p, hsa-miR-21-5p, hsa-miR-27a-3p, hsa-miR-106a-5p, hsa-miR-324-5p,
hsa-let-7b-5p, hsa-miR-155-5p, hsa-miR-93-5p, hsa-miR-22-3p, hsa-miR-1-3p, hsa-miR-26b-5p, hsa-miR-30a-5p, hsa-miR-196b-5p, hsa-miR-16-5p, hsa-miR-128-3p, hsa-miR-484, hsa-miR-27b-3p, hsa-miR-23a-3p, hsa-miR-124-3p, hsa-miR-320a-3p, hsa-miR-425-5p

microRNA set: P00028 Heterotrimeric G protein signaling pathway rod outer segment phototransduction
